# PMC6623175 F9

Organism: Homo sapiens
Source: Enrichr library PFOCR Pathways 2023
Set type: genes read from a pathway figure of a published paper
Resource: https://pfocr.wikipathways.org/

Genes (9):
- ARC (activity regulated cytoskeleton associated protein)
- BDNF (brain derived neurotrophic factor)
- DSCAM (DS cell adhesion molecule)
- FYN (FYN proto-oncogene, Src family tyrosine kinase)
- HOMER2 (homer scaffold protein 2)
- LIMK1 (LIM domain kinase 1)
- MMP7 (matrix metallopeptidase 7)
- MTOR (mechanistic target of rapamycin kinase)
- PLG (plasminogen)

Study: PMC6623175
